Organism: Homo sapiens
Source: miEAA, miRPathDB GO Molecular function mature

microRNAs (1):
hsa-miR-6886-3p

microRNA set: calcium-transporting ATPase activity
